# ectodermal cell fate determination (GO:0001713)

Organism: Drosophila melanogaster
Source: FlyEnrichr library GO Biological Process GeneRIF Predicted zscore
Set type: genes predicted for the term from their co-expression with genes already linked to it

Genes (34):
Cdk1 mbt Spc25 Btk SuUR Delta chm jing Dcp-1 Su(H) cav ed HP4 Tctp MRG15 numb Kebab fz Utx Corp shg CycC dUTPase Cdc6 gammaTub23C
Snr1 dpn CtBP Apc2 trn Hel25E E(spl)m8-HLH mts Cbl
